# LARP7

Organism: Homo sapiens
Source: miEAA, NPInter mature

microRNAs (3):
- hsa-miR-5688
- hsa-miR-495-3p
- hsa-miR-409-5p
